Transcription factor: JUND (JunD proto-oncogene, AP-1 transcription factor subunit)
Species: Homo sapiens
Database: ChEA3 tissue library, lung
Content: genes co-expressed with the factor in samples of this tissue

Co-expressed genes (300):
PER1, DUSP8, CSRNP1, KLF6, PHF1, SERTAD1, TSPYL2, JUN, PIM3, ZFP36, ZC3H12A, JUNB, ITPKC, ATF3, CEBPD, PELI1, PPP1R15A, SLC25A25, IER5, MYLIP, BCL3, CRY1, TRIB1, KLF2, ARID5A,
SLC66A2, MAP3K8, PIGA, EZR, JDP2, CRY2, TXNDC11, C11orf96, PDE4A, RELB, ARRDC2, TOB2, RHOB, DUSP1, ERN1, FOSB, CYTH1, GADD45B, IL4R, NFATC1, TIPARP, RGCC, GTPBP1, KLF4, BTG3,
ICAM4, FOSL2, NFKB1, RALGDS, ARC, METRNL, HBEGF, TSC22D3, ETS2, NFKBIA, ANKRD37, ABHD17A, BTG1, NR4A1, HECA, NFKBIZ, PNRC1, FBXW4, SMAD7, DUSP16, MED26, GADD45G, ADGRE5, TP53BP2, FOS,
PLK3, SATB1, TNFRSF4, BRD2, NEDD9, ELL, BHLHE40, NFKB2, MVB12B, RASL11A, CFAP410, CREM, HBP1, CD7, TICAM1, SLC19A2, LDLR, SOCS3, BRD1, SPSB3, NOP53, SMAP2, NCOA7, CITED2, NR1H2,
VPS37B, ZFP36L2, BTG2, CEBPB, NFIL3, SIK3, UBC, GARIN4, IQCN, SYTL3, GABARAPL1, BCL6, AKAP17A, STAT5A, YPEL3, TAMALIN, AGPAT2, TOM1, IL18R1, GATA6, CRTAC1, HSPA1B, NXF1, MIDN, BCL7B,
MAP3K3, TNFAIP3, PPP1R16B, MFSD2A, EGR1, RNPEPL1, TMEM125, IER2, ZFAND5, TMEM243, LGI3, RASD1, ICAM1, SESN1, PPTC7, STARD10, ITPKB, RARA, SGMS2, DNAJB1, CNNM3, IRF1, PIK3IP1, BIRC3, LRIG1,
KDM6B, SFTPD, MMP28, CD83, BAIAP2, DNAJB9, CASZ1, CDK9, TAPT1, CXCL2, B3GNT8, TMPRSS2, ID2, TESK1, FEM1C, SUSD6, TNFRSF18, SH3TC1, SRF, CIMAP1B, GPRC5A, PTGER4, SLC49A3, SSBP4, ST6GALNAC6,
ACSS1, PIM2, RRAD, ARRDC1, BCL2L11, UBAP1, TNFSF12, CBX7, RNF19B, ZHX2, STING1, CCR6, TPPP, SPATA2L, RFX2, RHBDD2, LONRF1, IDUA, CXCL17, BMAL1, RFX1, NR0B2, BMP2, SPOCK2, GNA15,
CSNK1G2, ZNF335, RELA, CORO7, RNF10, MAPKAPK2, ABC13-47488600E17.1, ERRFI1, RORA, AKAP8L, RNF166, MKNK2, ZBTB21, H1-10, SLC46A2, TFEB, PFKFB3, OTUD1, UBTD1, UBL3, NFKBIE, PPP1R15B, FES, RGS16, TLE2,
SCNN1B, HLA-B, MYADM, BAG3, MCL1, MAP2K3, HLA-C, RASSF7, JOSD1, MEGF6, WIF1, SKI, NDEL1, HEXIM1, STAT3, FAM107B, HSPB8, PIGQ, FOXO1, TBC1D10A, CLDN4, CCDC9, IRF7, TLNRD1, SLC2A3,
SACK1E, CACNA2D2, SMPD2, SIRT1, FHIP1B, MIB2, TRAF1, GCH1, IL20RA, CDC14A, CERS4, HPCAL1, CHKB, IL6R, GATA3, SH3GLB2, AGR3, CEBPA, RTP5, DNAJA4, EHD1, XBP1, PIM1, PNPLA2, SDC4,
AC254995.1, IL7R, ARHGEF1, KLRB1, ATF4, DPP7, CCDC69, SEMA4A, TP53INP2, TNFRSF14, SELENOK, ELF3, CLK1, KLF9, SPRY1, MAFF, DUSP6, RAPGEF1, TNIP2, P4HTM, TENT5B, FAAH, FBXL14, MID1IP1, DUSP5
